PMC7036277-peerj-08-8662-s005.xlsx-42 Genes Were Downregulated in-Supplemental Table S3 42 Genes Were Downregulated In The EN2-Eca109 Cells As Compared With The NEO-Eca109 Cells Related To Figure 5A EN2
Homo sapiens, Enrichr library Rummagene transcription factors

Study: PMC7036277
Set type: gene sets mined from supplementary tables of open-access papers
Resource: https://rummagene.com/

Genes (40):
ADRA1B, ALPG, ALPI, ALPP, ARHGAP8, BTBD16, CCND2, CD70, CDH1, CMTM8, CORO6, DCLK1, EPCAM, IL20, IL24, LPAR1, LRRC31, LSR, MFAP5, NEURL1, NR2F2, NRG1, PADI3, PON3, POSTN,
PPM1L, PSCA, REEP1, SERPINE2, SLC12A3, SLC12A8, SLC25A53, SLC2A8, SOX15, TMC5, TMEM95, TMPRSS15, TRIB3, UCP2, ZNF474
